# negative regulation of microglial cell migration

Organism: Macaca mulatta
Source: Gene Ontology annotations
Aspect: biological process
Evidence codes: IEA electronic annotation

Any process that stops, prevents or reduces the frequency, rate or extent of microglial cell migration.

Genes annotated directly (1):
- STAP1 (signal transducing adaptor family member 1): involved in, IEA

Identifier: GO:1904140
Synonyms: down regulation of microglial cell migration; down-regulation of microglial cell migration; downregulation of microglial cell migration
Parent terms: is a negative regulation of glial cell migration; is a regulation of microglial cell migration; is a negative regulation of macrophage migration
Regulates: negatively regulates microglial cell migration
